Transcription factor: CDX2 (caudal type homeobox 2)
Organism: Homo sapiens
Source: ChEA3, ReMap ChIP-seq library
Content: genes near the strongest ChIP-seq peaks of the factor, merged over experiments

Putative targets (1453):
MYC CASC11 PVT1 MIR1204 HOXA3 HOXA7 HOXA6 HOXA5 HOXA10-AS MIR196B RN7SL734P CASC19 HOXA9 HOXA4 RNA5SP396 EHF HOXA-AS3 LINC00543 HES1 LINC00880 ZFP36 CASC8 MIR4530 PRR15L PLEKHG2
CDK5RAP3 ATP5F1EP2 HOXA10 MIR21 GPRC5A RN7SKP119 HOXC4 RNU6-450P LINC02399 HOXA11-AS KRT18 MALAT1 KRT8 PKP2 DLGAP1-AS2 HOXA11 HOXC8 CDX2 EPCAM FLNB ACSL5 RN7SL215P GCNT3 ID1 NEAT1
HOXC5 MIR3193 MIR615 MED29 PAF1 HOXC-AS1 IL20RA MIR6124 HOXC-AS2 KRT19 ETV4 METTL27 ACTN4 KLF5 HOXC9 ZNF608 POU5F1B DLGAP1-AS1 ITGA6 TGFBR2 HEXIM1 CCAT2 ABALON KRT15 LINC01762
HOXB3 HOXB6 SH3D19 ANXA2 LGALS3 MIR196A2 HOXB5 RNF43 CLDN4 ETS2 HOXC6 ANKRD40 H4C2 ELF3-AS1 H3C2 TCF7L2 BCL2L1 H2AC8 H2BC8 TNFRSF1A H2AC4 DDIT4-AS1 H4C5 PNPO AXIN2
SP2-AS1 LINC01348 DDIT4 UBC H2BC7 HEXIM2 MICAL2 H2AC7 MTUS1 CAPZA2 MANSC1 RN7SL391P MIR5188 IRF2BP2 RHPN2 RNU11-4P MIR6510 TMEM238L EPHA2 SEMA3C MIR200CHG MIR200C H3C6 H4C1 MIR141
H3C4 HOXB8 RNU6-171P RNU6-384P MIR3646 CCNL1 H3C1 ELF3 LINC02038 PLUT HOXC-AS3 HOXC10 HOXB4 RIN2 SCARNA12 MIR10A PDX1 PLEKHG6 HNF4A-AS1 ATP8B1 BCYRN1 MIR559 PLCD3 RNU6-1093P H1-3
ACBD4 ZC3H10 ESYT1 PHB2 EMG1 PTPN6 H1-1 CDH17 DPP4 MIR614 RNU6-702P RPL41 LUC7L3 H2BC3 MIR1293 SERP2 H4C4 RNU7-1 MIR4450 PCK1 H4C6 H3C3 LOH12CR2 BORCS5 PLS1
HM13-AS1 C12orf57 NR1D1 LIPH DDX47 TM4SF1 LINC00570 TM4SF1-AS1 RNY3P11 ARID5B LINC02205 ATXN1 LINC00886 BNIP5 MIR29B1 REG4 BLCAP MIR612 RNA5SP429 BARX2 RNU4-10P AP2S1 CDH1 SPAAR GPATCH1
WWC1 MIR561 SH3PXD2A LTBR RNY4P34 GSTK1 UGT1A6 ZPLD1 MIR29A GULP1 TMEM139 H4C7 CDHR2 HOTTIP MIR6740 SDC4 JUP RNF44 HNMT S100A6 HNF1A AMPD3 PARD6B S100A5 RN7SL684P
MIR1288 AREG RN7SL108P SYTL2 RNA5SP38 TMIGD1 HOXA-AS2 HRCT1 H1-2 H3C7 ROCK2 HNF1A-AS1 RAPGEF5 EHD1 SCNN1A RNU6-927P LINC01214 RNU1-58P RNA5SP143 H2BC9 LINC00881 ARHGEF10L MRPS10 BCL9L LINC02912
FAM174B PIGC CEBPA-DT CEBPA UPK2 RN7SL688P CGN MIR192 MIR194-2 RN7SL706P C3orf52 ZBTB38 LINC01132 RNU4ATAC14P STYXL2 LEKR1 FAM135A S100A3 ZNRF3-AS1 MIR5702 KLF6 LINC02489 APOLD1 HOXA13 UGT1A1
S100A4 GADD45A MIR1205 KRT13 FAM3D NNAT GATA6 LINC01186 MIR6076 DUSP6 C9orf152 ADM TUFT1 MIR194-2HG RPS16 HOXB9 MPZL3 CTCFL GATA6-AS1 LINC00184 SUPT5H LRATD2 HOTAIR UGT1A5 LINC02026
SPRED2 MIR548C RNY1P1 SLC9A2 RNU1-133P RN7SL163P PCAT1 RPL18 SPHK2 RNU6-128P TSPAN15 UGT1A4 BBOX1-AS1 SMAD3 LNX1-AS2 PA2G4 MIR3175 PRNCR1 TNS4 LINC01559 LINC00974 TLE3 CARD10 CFTR-AS1 NR4A2
UGT1A3 FOXF2-DT CDKN1B NUAK2 PRSS23 CASP2 CEACAM6 LINC02398 LINC01605 CD9 CCND1 SHLD1 CKS1B SHC1 SUSD1 CREB3L1 MIR4258 GPRIN3 CREB3L3 CXADR TPX2 LINC02331 TTC6 ZMYND8 MIR554
COL4A2-AS1 EFNA1 MYL6B ABHD2 RNU6-742P MLEC LINC02313 FOXA1 CXCL2 NFKBIZ TOB1 PTP4A2 HOXC11 JAML MIR548A2 SACK1E TERF2 LINC01011 NQO2 YWHAZ GSN-AS1 H2BC6 CHD2 MACC1 HOXB-AS4
TOB1-AS1 NANOS3 SNRPD3 FOXQ1 TNS3 LINC00511 RNU6-855P ABHD17C PDCD4 KHDC4 ZDHHC7 RGMB-AS1 GUCD1 NOS2 RNU6-919P ZFP36L1 HDHD3 TOP1 HM13 S100A2 PDCD4-AS1 EPC1 MLLT3 CLDN3 FLAD1
MSL1 RN7SL685P FAM184A MIR4802 LINC01620 RN7SL535P RAB30 RNU6-607P C1S DBP GTF3A RNY4P16 RAB30-DT CFAP276 ELAPOR1 PAK1 SMIM3 LINC00501 UGT1A7 EREG MPZL2 LRIG1 FCAMR MRPL49 ECH1
SERPINB1 RN7SL653P RNU7-195P FAU MIDEAS PKDCC TMEM170A BCAS1 MIR6750 FAT1 RNA5SP151 TRMT10A RXFP4 H2AX LGALS4 PIGR PYGB MTTP PRDX5 TRMT112 LINC01342 ZNHIT2 MIR4756 LINC00578 PHGR1
HOXA2 CITED2 MIR4491 MAGI1-IT1 SULT1C2 ATP1B1 WBP4 ELF1 IL17RE RPEL1 CCDC88B TMEM270 KRT7-AS RN7SL499P RNU6-491P MIR181A1HG GLRX5 SCARNA13 CXCL9 S100A10 PIK3C2B TNRC18 LINC01910 KRT86 MBLAC1
MIR4427 ASAP2 SNHG10 RNU2-52P PADI3 FABP1 H3C8 RNF32 TRABD2A LINC02541 MIR5094 FOS LINC01819 URAD MIR181C MIR181D SLC50A1 MIR4492 C2CD2L FABP7 SNX30 H2BC5 SMAD5 KIAA0087 RNF32-DT
CRYZL1 RGMB MIR7155 STAMBPL1 XBP1 ATP9A FFAR4 TAF6 TMSB10 CNPY4 ITSN1 H2BC10 CDKN2AIP TMEM51-AS2 RNA5SP146 RASSF6 SMPDL3A ANXA11 PDLIM5 ZNRF3 RN7SKP2 HMBS MYL6 ART3 ADD3
RN7SL764P MTHFD2L MT-TG MT-ND3 MIR6751 MT-TR RN7SKP193 MT-ND4L MT-CO3 GALNT8 MT-ND4 KAT6B SF3B4 TMSB4X UQCRHL EPB41L1 MT-ATP6 MT-ATP8 MT-TK PDLIM1 MT-TH MBNL1-AS1 MT-TS2 NTRAS MT-TL2
MT-CO2 MT-ND5 MT-TD MT-TS1 TSEN2 BORCS6 RNU7-45P HKDC1 USP3 MIR3128 TINAGL1 LRR1 FRMD8 PLEKHS1 MT-CO1 C1orf116 MT-TY MT-TC MT-TN RN7SL272P MT-TA F11R MT-TW TM7SF2 AFF1
RPS29 ERRFI1 MT-ND2 LENEP MT-TM MT-TQ MT-TI ITGB8 H1-4 SMAD7 CLDN9 MTMR11 ZMIZ1 SMAD5-AS1 MT-ND1 MT-TL1 ZMIZ1-AS1 TFAP2A SYS1 ARRB1 VILL LINC01818 PYGO2 MIR4638 ZNF341-AS1
MIR4505 DIAPH3-AS1 EPB41L2 OLMALINC TRIM41 CHMP4B MIR196A1 SLC3A1 ANXA3 RNU6-212P NIPAL3 LINC00189 LINC02324 COX20 MIR3188 MEF2C-AS1 TMEM78 CLDN6 TNFRSF12A LINC02029 ARL14 BACH1 MIR6749 MT-ND6 MT-TE
MT-CYB RN7SL329P SH3PXD2A-AS1 JUND THOC6 RNU6-915P LINC02463 HCFC1R1 TYW5 LINC00857 MT-RNR2 JAGN1 MIR613 MT-TV MAIP1 PFKFB2 PEDS1-UBE2V1 PEDS1 SYVN1 CXCL3 MVP PELI1 COL21A1 SUPT4H1 RPS3
TFF3 CFLAR-AS1 RNU4-60P SCARNA2 STPG1 RELL1 SV2A GSG1 B3GNT5 RN7SL190P CARINH COA3 CNTD1 RN7SL208P MTIF3 RNU7-80P MAML3 ENSA PAGR1 FAM131B AGR2 SYS1-DBNDD2 SPACA4 MIR548G MT-RNR1
PCDH1 MT-TT PRRT2 KCNK1 MT-TF RNU6-968P GASAL1 SNORD15A VIL1 HOXB7 NUCB2 CA11 PIK3C2A MT-TP ATN1 TERC CD3E LINC01956 PCBP1 CXCL17 ZC3H4 PHACTR2 CRYBG2 COX4I2 TSTD1
NAA20 SAE1 EGLN3-AS1 AP1S3 LINC02473 RN7SL481P FOSL2 KCTD18 SMG7 SMG7-AS1 RNA5SP114 DISP2 GDF15 MBNL2 HINT3 PLEKHG3 KIAA0232 GPRC5D-AS1 NUMA1 SLC25A45 GLCE LAMTOR4 RN7SL820P DUSP1 MIR378D2
CCDC9B IRF2BP1 LRTOMT ITGB1 CYB5B COLCA1 LINC01827 SNORA80E IFNGR1 EPB41L4B CAMK2N1 MIR5694 KRT7 ABLIM1 LINC01220 CIPC SERPINB6 SLC39A10 LINC01004 TMEM60 PRLR EIF4EBP2 PLD1 ZBTB7B LINC02023
MAZ PHTF2 ADD3-AS1 RNU5E-4P LINC01526 RNU6-797P PKM LINC02240 MYH9 NUDT9 CCL20 KCTD14 SLC9A8 LINC02413 TM9SF3 ZFP36L2 TDRD7 INO80C BAIAP2L1 TMEM107 HNRNPL MRPL53 UGT8 RNU5E-1 RN7SL498P
H3C10 EDN1 PRDM10 OTULINL ATAD1 PRDM10-DT F2RL1 P3H4 ARHGAP35 RN7SKP134 LINC00173 RN7SL718P SAMD13 LAMB1 MIR4776-1 TSPAN13 MYOF FKBP10 TANK CALM2 MIR297 LINC01792 RNU6-227P MIR6887 EHD4
BSPRY TFF2 PPA1 LINC02028 USF1 SULT2B1 CDC42BPA RNF114 UPP2-IT1 C1orf159 PLA2G4E-AS1 EEF2K H2AC13 PRAG1 H2AC14 EPHB2 ADAP1 ST6GALNAC1 H2BC13 RN7SL392P SNORD118 H2BC14 DHRS3 TFAP2A-AS1 LINC01126
GALNT4 LINC01637 LINC01273 DPM3 ATG14 RNU6-1211P ZNF782 SBF2 POC1B-AS1 ERBB3 IQGAP1 SH3RF2 POC1B SNTB1 ELOVL6 TMEM200A POC1B-GALNT4 MIR6827 IRS1 TANC1 RNY4P6 SAMD3 LINC02457 KIF16B ZNF503
MEIS1-AS3 MAP3K20 MEIS1 TJP2 MOGS MIR5009 ZNF503-AS2 ARL4A PLEKHA6 KLHL33 RASSF3 MIR4708 FXYD3 ADGRA3 SNORD15B OR9Q2 CEACAM16 ATR KMT2E MIR6738 SHB RNU6-1195P ESYT2 SDAD1 ABTB2
LINC00462 LINC02901 ARHGEF38-IT1 H4C8 IFT88 CLRN3 SPATA2 SPMIP3 MARCHF3 KMT2E-AS1 TMED10 GATB MAP2K2 POU2AF3 MIR629 CLDN7 MCM8-AS1 LINC02015 MIR5003 DPAGT1 FILNC1 RALB ACTRT3 MISP CRLS1
SLC37A1 S100Z IQCN SNORA70E RNU6-869P CYP2S1 MYH14 RN7SL39P MIR6761 OSGEP APEX1 ABCB11 MIR5689HG GTF2IRD1 DRC10 LINC02432 TPCN1 BTF3 TTC31 RN7SL1 RSPH1 SRI RN7SL636P BICDL2 PHLPP1
CCDC142 PTPRJ LINC00518 RNU6-1064P INAVA RNU6-958P SHROOM1 SATB2-AS1 MIR3189 RN7SL470P SULT1C3 MYEOV MIR3165 RNF19B NRARP SOX4 RNU6-1111P APOC3 ZNF579 ENKUR ARF4-AS1 RAB11FIP1 MAFK LRP5 RNU4-1
ATF4 SLC3A2 JUN-DT JAK1 SNHG1 LINC02412 VPS11 PTP4A1 LINC01204 HOXA1 SLX4IP LINC02387 SNORD25 HBEGF LAMTOR1 RNU6-10P ESRRA RNU6-142P RN7SL394P ARF4 PCBP1-AS1 JUN ABHD11 CXCL10 RNU2-6P
CAPN5 SNORD26 PPP1R2 RNU6-1282P VAMP2 TMPRSS2 CTNND1 BCL3 RNU4-2 SNORD27 TTPAL CEACAM3 PRSS8 FHL2 MFHAS1 ZYX SNORD28 TACC2 TPM1-AS BHLHE40-AS1 ANKRD22 STX3 ASB4 LBR LINC00589
MKKS EXPH5 PHLDA1 PBXIP1 SP2 HOTAIRM1 PPTC7 PPP3CA LINC02099 ST14 ID3 CLIP2 CAPN8 MIR23A ALDH2 AMOTL2 PDGFC EPRS1 SNORD30 PLBD1-AS1 THRSP VAC14-AS1 LINC01331 MIR27A GSTP1
WWC2 WWC2-AS2 TRIB1 AURKB GPR4 OPA3 PTEN WBP1 LGALS2 CORO1C SNORD22 LIPE APOA4 BHLHE40 PRR34 KIAA2013 RNU7-55P GASK1B-AS1 MIR24-2 APOA1-AS MIR5580 S100A16 PLBD1 FBXO31 ARHGEF38
SERINC2 RNU6-692P KLLN TRIM2 SIRT4 RN7SL346P SQOR RHOF RNU6-1105P MIRLET7BHG TMC5 ACTB RNU6-1311P TACR2 SMCHD1 SFR1 MIR4684 AMN1 RSRC1 SHOX2 RAB10 PRR34-AS1 MROH2A ADGRF4 SYNPO
LINC01619 RNY1P8 TMEM105 MIR6784 RNU6-157P RNU6-148P ZSWIM6 APOA1 BTBD18 RPL23A MYNN LINC01089 MEIS1-AS2 HOXB-AS2 FOXJ3 GUCA1B SNORD42B HMGCS2 SACK1C NEBL-AS1 MIR326 CCDC175 NEBL HNF4A SGO2
H2AC6 GASK1B LRP1 RNA5SP331 H2BC4 UGT1A9 SETD1B S100A14 PIP4P1 TMEM167B MIR1262 PER1 MIR6892 SCARB1 ZNF644 EN1 RN7SL73P ERGIC1 HSP90B1 LINC01823 LINC02363 ZNF524 RPS19BP1 ARHGEF28 SCYL1
MIR3652 SH3RF1 FIBP ALAD LINC00114 SNORD4A KIF3C RAB34 MIR5689 TTLL1 NAIF1 SLC25A25 LSM4 FIZ1 ZNF865 C9 TRIM7 DNAJC12 RNU6-715P CHAD BICDL3P WNK4 RNU6-1031P PERP RNU6-380P
SNORD42A SLC51B PRR13 RN7SKP116 MIR3649 SNORD4B RAP2B NCEH1 CCDC85B IL17RC RNF145 VIM RNA5SP382 KRT36 IRF2BPL PGCKA1 RNU7-11P ARID1A LINC02545 BTG1 FERMT1 DCTPP1 RNU6-560P RPL36AL IRF6
TRAF5 CCDC106 GGA1 TNFRSF11A MGAT2 SMIM2-AS1 VIM-AS1 LINC02288 CTDNEP1 SIK2 B4GALT1-AS1 LINC02454 LINC01077 U2AF2 RNA5SP192 SNORA3C PCBP2 ARMC7 INIP NEK8 PRKCD TNFAIP8 ATG5 RNU6-728P OSBPL10
DEK PRCC CTSW ACTR3 TMPRSS4 CASC3 AGAP1-IT1 PLSCR2 PRELID2 RNU6-682P UBXN10 MIR3925 TFF1 OGDH PLA2G2C RNF217-AS1 LINC00628 B4GALT1 FABP5 EIF4A2 MIR567 INO80B-WBP1 INO80B LHFPL3-AS2 H4C11
C6orf132 NOX1 SLC9A1 NAALADL2 DSCAS PSAP LINC01079 MFAP4 H2AC11 S100A11 H2BC11 MGST2 SLC66A2 RNU6-1250P TMBIM1 B3GNT3 WDFY1 DENND1B LRATD1 KDM8 HYOU1 LINC02420 CBLB FCMR ELP5
LGALS8 ALG14 TLCD1 CIC SEMA4B ITGB6 ZNF837 C19orf33 RNF217 ZNF784 RIT1 EPN1 RN7SL265P MFNG ZNF581 LRRC1 COG1 RPS5 RNA5SP338 ZNF580 RNA5SP233 STK38L MIR4754 KIAA0513 MAP1LC3B
RGS2 TTC13 STAT6 MRPL24 JADE1 ARV1 LINC00111 DSC2 RNU6-532P LPP-AS2 CIDEC MIR4658 FTH1 SLC25A13 CIRBP KPNA7 OGFOD2 MCM7 TIPARP-AS1 MIR549A MDM4 PLEKHF2 CNBP PTCH1 RNU6-66P
TENT5A MIR4645 NFE2L3 MYL12A MIDN EFEMP2 RNU6-990P EHD4-AS1 SLC26A2 TBPL2 FGFBP1 LINC00970 FOXA3 CUBN AP4M1 SLAMF6 LPP UBB TAF10 CHASERR SLC2A1 SLC2A1-DT GOLIM4 EGOT S100A13
S100A1 CHTOP LINC01354 LINC01479 VSX1 MIR3137 ITGB1-DT CCDC107 MIR8085 MIR4796 SLAIN2 THRB WEE1 DCLRE1B DCAKD AP4B1 TIPARP TEP1 ADIPOR2 LINC01836 SYMPK EEF1G H2AC21 BOLA1 LAMB3
RNU7-25P MIR26A1 ANAPC15 RNU6-788P AQP3 WDR31 SNORD2 PRSS22 BMP4 MIR1284 SH3BGRL2 B4GALT6 SNORD12 CAPN2 LINC02289 RN7SL78P H4C9 CERK MIR4795 MIR3190 RNU6-882P BAHCC1 SRSF3 SNORD12B HPN-AS1
DUSP16 SRSF10 NRTN PRSS33 RNU6-360P H2BC12 PDE6A TPM1 TTLL6 H2AC12 MGLL RNU6-547P SPTSSA SLC6A20 RNU6-20P AP3S2 THRB-AS1 IER5 TUT1 C4BPB EGLN3 KLF3-AS1 CEACAM5 H4C16 MIR6747
HNRNPH3 H2AC20 PLEK2 PLEKHM3 GPR19 GGT1 NEURL1B MAFF LGALS8-AS1 PLS1-AS1 SPRED1 MRPL48 MIR3143 TOX3 RN7SL659P CHMP2B SSPN RABGAP1L-IT1 SPATA46 MIR3619 SNORD12C RNU7-14P E2F2 NECTIN1 WFDC3
DNTTIP1 KLF3 MIR4470 RNU6-952P LRIG3 H2BC21 UTP25 TMEM69 NT5C ASPH SMIM14 LINC01970 CALM1 LINC00324 SCIN WDR74 RNU2-2 PPARG AHNAK SPOCK2 SEC24A LINC02362 ERF CATSPERZ MIR1252
PROCA1 OMP MRPL35
